iron ion transmembrane transporter inhibitor activity
Danio rerio, Gene Ontology annotations

Binds to and stops, prevents, or reduces the activity of an iron ion transmembrane transporter.

Identifier: GO:0097690
Synonyms: iron channel inhibitor activity
Parent terms: is a transporter inhibitor activity
Aspect: molecular function
Evidence codes: IBA biological aspect of ancestor

Genes annotated directly (1):
- hamp (hepcidin antimicrobial peptide): enables, IBA
